# mmu-miR-7a-1-3p

Organism: Mus musculus
Source: RegNetwork

Targets (69):
Abhd17b, Ankrd13c, Atp2b2, BC030336, BC032203, Ccnl1, Cdk2, Cdkn2aip, Cdx4, Copa, Crh, Cspg5, Dmd, Dmrt1, Eef1e1, Eloc, Foxn3, Gbe1, Gjd2, Golga7, Gtpbp2, Herc2, Hmgb1, Hnrnph3, Hnrnpm,
Hspa1l, Htatsf1, Idh1, Ilf3, Kpna2, Lingo2, Mb21d2, Mecom, Mlf1, Morf4l2, Msx2, Nampt, Ncoa6, Nlgn1, Nmu, Nutf2, Pdcd10, Pdlim5, Pdzrn4, Ppm1b, Prpf4b, Ptger2, Ptpn1, Pus3, Rab1,
Rbms3, Rc3h1, Reps1, Rufy3, Rwdd3, Samd4, Setd2, Sfpq, Sinhcaf, Snca, Srrm1, Tbx6, Tex14, Tmed9, Tnr, Tsg101, Vapa, Zfp644, Zic1
